Transcription factor: ZFP5 (AT1G10480)
Species: Arabidopsis thaliana
Database: AGRIS AtRegNet

Confirmed direct targets, PMID 25533953 (2):
REV, PHB
